protein-L-isoaspartate (D-aspartate) O-methyltransferase activity
Caenorhabditis elegans, Gene Ontology annotations

Catalysis of the reaction: S-adenosyl-L-methionine + protein L-beta-aspartate = S-adenosyl-L-homocysteine + protein L-beta-aspartate methyl ester.

Identifier: GO:0004719
Parent terms: is a S-adenosylmethionine-dependent methyltransferase activity; is a protein carboxyl O-methyltransferase activity
Aspect: molecular function
Evidence codes: IBA biological aspect of ancestor; IDA direct assay; IEA electronic annotation; ISS sequence or structural similarity

Genes annotated directly (2):
- pcm-1 (Protein-L-isoaspartate O-methyltransferase): enables, IDA PMID:7662659; IEA; ISS; IBA
- R119.5 (Protein-L-isoaspartate O-methyltransferase domain-containing protein 1): enables, IEA; IBA
